GO term: polyketide biosynthetic process
Species: Arabidopsis thaliana
Database: Gene Ontology annotations
Description: The chemical reactions and pathways resulting in the formation of polyketides, any of a diverse group of natural products synthesized via linear poly-beta-ketones, which are themselves formed by repetitive head-to-tail addition of acetyl (or substituted acetyl) units indirectly derived from acetate (or a substituted acetate) by a mechanism similar to that for fatty acid biosynthesis but without the intermediate reductive steps.
Identifier: GO:0030639
Synonyms: polyketide anabolism; polyketide biosynthesis; polyketide formation; polyketide synthesis
Parent terms: is a polyketide metabolic process; is a secondary metabolite biosynthetic process
Aspect: biological process
Evidence codes: IBA biological aspect of ancestor; IDA direct assay

Genes annotated directly (4):
- AT4G00040 (Chalcone and stilbene synthase family protein): involved in, IBA
- LAP5 (Chalcone and stilbene synthase family protein): acts upstream of or within, IDA PMID:21193570 | involved in, IBA
- LAP6 (Chalcone and stilbene synthase family protein): acts upstream of or within, IDA PMID:21193570 | involved in, IBA
- TT4 (Chalcone and stilbene synthase family protein): involved in, IBA
